Salt added to food 1478
Homo sapiens, Enrichr library UK Biobank GWAS v1

Set type: genes mapped to variants associated with a trait
Resource: https://www.ukbiobank.ac.uk/tag/gwas/

Genes (74):
- APOE (apolipoprotein E)
- ARFGAP3 (ARF GTPase activating protein 3)
- ARHGAP15 (Rho GTPase activating protein 15)
- BARHL2 (BarH like homeobox 2)
- CADM2 (cell adhesion molecule 2)
- CCDC171 (coiled-coil domain containing 171)
- CDH20 (cadherin 20)
- CELF4 (CUGBP Elav-like family member 4)
- CENPW (centromere protein W)
- CNTN5 (contactin 5)
- DAG1 (dystroglycan 1)
- DAXX (death domain associated protein)
- DCAF12 (DDB1 and CUL4 associated factor 12)
- DCDC1 (doublecortin domain containing 1)
- DMRTA1 (DMRT like family A1)
- EFNA5 (ephrin A5)
- EHBP1 (EH domain binding protein 1)
- ELAVL2 (ELAV like RNA binding protein 2)
- EPHA5 (EPH receptor A5)
- ERBB4 (erb-b2 receptor tyrosine kinase 4)
- ERI3 (ERI1 exoribonuclease family member 3)
- FAM216B (family with sequence similarity 216 member B)
- FHIT (fragile histidine triad diadenosine triphosphatase)
- FIGN (fidgetin, microtubule severing factor)
- GBE1 (1,4-alpha-glucan branching enzyme 1)
- GPR173 (G protein-coupled receptor 173)
- GSX2 (GS homeobox 2)
- HACE1 (HECT domain and ankyrin repeat containing E3 ubiquitin protein ligase 1)
- HLA-DQA1 (major histocompatibility complex, class II, DQ alpha 1)
- HMGB1 (high mobility group box 1)
- HOXD1 (homeobox D1)
- HTR3E (5-hydroxytryptamine receptor 3E)
- HUWE1 (HECT, UBA and WWE domain containing E3 ubiquitin protein ligase 1)
- INA (internexin neuronal intermediate filament protein alpha)
- KCNK3 (potassium two pore domain channel subfamily K member 3)
- KIRREL3 (kirre like nephrin family adhesion molecule 3)
- KLF17 (KLF transcription factor 17)
- LCORL (ligand dependent nuclear receptor corepressor like)
- LINC01098 (long independently transcribed non-coding RNA 1098)
- LINC02914 (long independently transcribed non-coding RNA 2914)
- MAD1L1 (mitotic arrest deficient 1 like 1)
- METTL4 (methyltransferase 4, N6-adenosine)
- MMS22L (MMS22 like, DNA repair protein)
- MSRA (methionine sulfoxide reductase A)
- MVK (mevalonate kinase)
- NCR3 (natural cytotoxicity triggering receptor 3)
- NICN1 (nicolin 1, tubulin polyglutamylase complex subunit)
- NKAIN2 (sodium/potassium transporting ATPase interacting 2)
- NUDT12 (nudix hydrolase 12)
- OFCC1 (orofacial cleft 1 candidate 1 (pseudogene))
- PEBP4 (phosphatidylethanolamine binding protein 4)
- PELI1 (pellino E3 ubiquitin protein ligase 1)
- PIK3C3 (phosphatidylinositol 3-kinase catalytic subunit type 3)
- PLA2G4A (phospholipase A2 group IVA)
- PLXNA2 (plexin A2)
- POU3F3 (POU class 3 homeobox 3)
- PPP3CA (protein phosphatase 3 catalytic subunit alpha)
- PRKAR2A (protein kinase cAMP-dependent type II regulatory subunit alpha)
- RANBP17 (RAN binding protein 17)
- RAPGEFL1 (Rap guanine nucleotide exchange factor like 1)
- SATB1 (SATB homeobox 1)
- SEMA6A (semaphorin 6A)
- SIGLECL1 (SIGLEC family like 1)
- SIX3 (SIX homeobox 3)
- SYNGAP1 (synaptic Ras GTPase activating protein 1)
- TAS2R38 (taste 2 receptor member 38)
- THSD7B (thrombospondin type 1 domain containing 7B)
- TMEM182 (transmembrane protein 182)
- TMEM26 (transmembrane protein 26)
- TMEM39A (transmembrane protein 39A)
- WDPCP (WD repeat containing planar cell polarity effector)
- YTHDF3 (YTH N6-methyladenosine RNA binding protein F3)
- ZEB2 (zinc finger E-box binding homeobox 2)
- ZFP90 (ZFP90 zinc finger protein)
